Factor: Hoxa9 (homeobox A9)
Species: Mus musculus
Database: ChIP-Atlas target genes
Method: ChIP-seq peaks within 1 kb of the transcription start site, averaged over public experiments; at most 1,000 genes are listed

Genes ranked by mean peak score (1000):
Prdm13, Osbpl9, Pcnx3, Map3k11, Hoxa4, Khdc4, Tmem97, Sdhaf1, Dnajc10, Arfgef1, Hoxc5, Ms4a3, Ing3, St3gal2, Ngdn, Ttc1, Hoxd3, Rbm25, Hoxb4, Gnat3, Tcerg1, Hoxc4, Mbnl1, Or4k51, Zfp473,
Vrk3, Hoxd4, Abca13, Hes3, Gcnt2, Hsdl2, Fam181a, Clasp2, Epc1, Elmo2, Rnf4, Dcaf11, Rhobtb1, Ttr, Tbp, Hdx, Atp6ap2, Ptger2, Atic, Msh5, Ss18l2, Zbtb5, Scn1a, Myo10, Crb1,
Poglut3, Hoxa5, Il33, Krt222, H6pd, Ttc21a, Tbc1d10b, Mylpf, Art3, Nebl, Angpt1, LTO1, Eps8, Ntn4, Zfp143, Parl, Crp, Gorasp1, Dnah5, Nup107, Dennd1b, Rgs18, Sspn, Oxnad1, Dph3,
Pira7, Pira6, Pira4, Pira11, Gm14548, Skida1, Oosp2, Zfp945, Lysmd3, Hjurp, A730008H23Rik, 9430069I07Rik, Or14a257, Or52s1, Atg2a, Tshz3, Atg4c, Fhip1b, Mad2l2, Draxin, Sox6, Tcim, Urm1, Oacyl, Lrrfip1,
Hoxb5, Fer, Tgif1, Oasl1, Chchd5, Zfp426, Ccdc174, Shc1, Inpp4a, Flad1, Hoxb7, Trappc2b, Zfp91, Lpxn, Kmt5c, Cacna1c, Rtn4, Radil, Vamp9, Tlk1, Cux1, Actn4, Osbp, Aktip, Sem1,
Exoc1, Asmt, Egr2, Klrc1, Evi5l, Zkscan1, Zfp1, Gask1b, Pou2f1, Ric8b, Gm1110, E4f1, Tyw1, Nedd9, Coq7, Wdr7, Sumf1, Cmtr1, Polr3gl, Tent2, Apcs, Plin3, Galk2, Cops2, Ttll11,
Tex14, Abca16, Pclaf, Pum1, Spag9, Ing4, Tmem170, Slc25a39, Ajuba, Itch, Nmnat3, Hoxa3, Tti2, Ift46, Enpp3, Setd4, Poc5, Nlrp3, Adipor2, Kdg4, Ogfod3, Hexd, Caml, Hexim2, Frmd4a,
Nap1l4, Med25, Tpm3, Hmox1, Acot1, Cryzl2, Plpp1, Dusp6, Acot7, Gpn3, Fam216a, Cd33, Pth1r, Nell2, Wdr6, Dnm2, Ap3m2, Atp5mc2, St7, Sgpp1, Mybpc1, Rab40c, Mrfap1, Ntaq1, Rgs5,
C2cd5, Sos1, Lsm6, Cyp19a1, Phc2, Krt9, Smok3b, Ctps1, Zfp503, Rabl2, Wnk1, Vps29, Slc7a1, Rad9b, Ehd4, Rpl3, Stk33, Smok3c, Coq10a, Akirin2, Kcnip2, Elavl4, Eif5a, Tfpt, Prpf31,
Atp5po, Jakmip2, Gpatch2, Dcaf12, Got2, Ube2h, Stra6l, Slx4ip, Mkks, Rhpn2, Gramd2b, Atp6v1e1, Enkd1, 4933405L10Rik, Sf3a2, Plekhj1, Fam110a, Eapp, Lta4h, Prr5l, Ndufs2, Celf4, Hoxa2, Slc35b1, Nudt1,
Mrm2, Xlr3b, Slc7a11, Dhrs3, Sema6d, Dus1l, Wfdc17, Fbp2, Shroom2, Usp1, Ssh2, Spp2, Etv3, Pex7, Pgbd5, Plaur, Cox20, Prpf19, Ccdc60, Tom1l2, Drc3, Rps23, Luc7l2, Btla, Fmc1,
Gtpbp1, Serinc1, Adar, Repin1, Rnf44, Cpap, Cep295, Calr, Lmo4, Ifna9, Or13a20, Mcpt8, Zfp608, Slc25a42, Gsr, Rcan2, Sall1, H2az2, Alyref2, Sos2, Kif21a, Arhgap15, Serpinb8, Rsrc2, Kntc1,
Celf3, Hhex, Zup1, Lrrtm2, Ppp2r5c, Agk, Ubp1, Eif3f, Srbd1, Fam117a, Trio, Tbce, Rbp2, Pacrgl, Hikeshi, Snrpc, Vamp1, Atg10, Ptprf, Cnr1, Erlin2, Lyset, Haus4, 4930550C14Rik, Zfp672,
Yars1, Tnks2, S100pbp, Lmbr1, Hpgd, Nr6a1, Nacc2, Hoxc6, Eif2s3x, Mvb12a, Dad1, Abhd4, Wdr47, Dynll1, Fcrl5, Trim23, Trappc13, Shld3, Rab18, Cstf2t, Tmco5a, Tcte3, Dynlt2a2, Dynlt2a3, Zfp317,
Pik3r1, Ino80d, Eif4g2, Fnta, Phpt1, Rab3gap1, Chst12, Stat3, C6, Hibadh, Schip1, Fbln1, Dpt, Spink7, Ehbp1, Mpv17l, Clasp1, Agfg1, Mrpl30, Mitd1, Rprd2, Ogt, Arg1, Zbtb18, Nr2f1,
Fam110d, Gabpb2, Iftap, Insig1, Tmem154, Hmgxb3, Itgb8, Atxn7l3b, Klhl9, Ermardl1, Ankrd6, Mrpl33, Atp5mg, Smarcal1, Serpine2, Aven, Maf, Ints14, Dclre1c, Aebp1, Usf3, Eef1akmt1, Nat9, Vkorc1, Lrrc15,
Vmo1, Msgn1, Lpar4, Tnfaip8, Nop53, Sh3pxd2a, Cntrl, Zfp408, Lama1, Atg16l1, Kdm4d, Cwc15, Cachd1, Dusp23, Gpr12, Zfp438, Map4k1, Kxd1, Eif3k, Spock2, Nifk, Rack1, Rhob, 2010315B03Rik, Limch1,
Postn, Rpusd1, Chtf18, Narf, Ngef, Neu2, Ermardl2, Zcchc14, Lrrcc1, Wnt9b, Pyroxd1, Kbtbd8, Cltc, Amy1, Atp13a4, Maz, Dhx16, Cast, Alg9, Tut1, Zfand2a, Triobp, Supt7l, Slc4a1ap, Rufy3,
Hgh1, Zfp663, Mgst1, Men1, Nin, Zc4h2, Dct, Hoxd8, Kdm3a, Naa25, Bbs2, Mlkl, Ptf1a, Lin28b, Fgfr3, Zfp809, Ppm1k, Fbxo16, Clec12a, Aldh3b1, Zc3h6, Fgd4, Or10aa1, Fbxw7, Tmem11,
Hspa14, Cdnf, Pld4, Smg7, Frg1, Hal, Cnpy3, Zeb2, Nop58, Hes1, Lsm4, Rps26, Tmem167b, Mefv, Asf1b, Ubl3, Mbd3, Txnl4b, Dhx38, Cnot3, Gng11, Cradd, 2010003K11Rik, Sbds, Leprot,
Nepn, Gtf3c6, Ttc3, Pigp, Zfp719, Dap, C130050O18Rik, Tcf3, Spmip7, Rab28, Kbtbd6, Zfp628, Zdhhc16, Exosc1, Polr1has, Polr1h, Spp1, Ndufs5, D630045J12Rik, Klhl5, Zc3h12c, Sntb2, Btf3l4, Mtus1, Gpr15lg,
Degs1, Mutyh, Zfp574, Cpsf4l, Abr, Calcrl, Slc28a2b, Foxo3, Ankrd40, Prpf38a, Orc1, Hoxb3, Zfp97, Mmachc, Ccdc163, Zfp869, Zbtb7a, Synj2, Supt6, Sdf2, Cntf, Sc5d, Uvrag, Shmt1, Tmem100,
Fhip1a, Eif4e, Fzd10, Nr4a2, H3c6, Tfdp2, Ralyl, Phactr3, Pik3cg, Snx15, Prkag1, Ddx5, Cep95, Pdxdc1, Leng9, Clec4e, Nudt15, Ndst4, Dhrs7b, Gm5165, Ermard, Sp2, Alkbh5, Tmem60, Spata7,
Phtf2, Nt5c3, Lilrb4a, Rpl41, Miip, Fv1, Ptp4a1, Prkacb, Abca7, Zfp689, Zfp36l1, Cdc6, Rnasel, Gm38396, Tmem143, Syngr4, Adnp, Tubb4b, Gfi1, Top3a, Smcr8, Eif3c, Wdr41, Sirpd, Percc1,
Rfx4, Mllt10, Dcaf1, Kpna2, Rapgef6, Mad2l1, Btbd8, Sh3bp5, Hps5, Gtf2h1, Ano3, Abi3bp, Btbd19, Trim12a, Xrcc5, Sec24c, Tatdn2, Clec3a, Myo1b, Hcar2, Tmem87b, Phip, Kctd5, Fam222b, Mn1,
Slc22a4, Ist1, Os9, Milr1, Cks2, Samsn1, Dcp2, Btbd17, Zfp40, Rps11, Pafah1b2, Gsk3a, Ddx56, Map2, Uts2b, Gpr19, Slc15a3, Mettl17, Timm13, Atp6v0a1, Gm51425, Bcl7b, Naa60, Ca14, Zfp42,
Snx32, Vwa8, Slc8a1, Dhx33, Garre1, Oip5, Nusap1, Lrif1, Klhl7, Ssbp1, Mrpl10, Lrrc46, H2bc6, H1f4, Vrk1, Ecpas, Cad, Slc33a1, Slc25a25, Son, Rhobtb2, Papln, Nol6, Rccd1, Or8c20,
Nubpl, Tmem150b, Rarb, Glipr1l1, Nat10, 2410137M14Rik, Glce, Efna3, Tshz1, Ppm1e, Elavl2, Rbm39, Mapk6, Cxcl15, Tbc1d9, Hspa4, Hspa9, Ttc21b, Tram1, Zfp334, Arpp19, Pdss1, Cul2, Rfx1, Psd3,
Nrxn1, Slc9a6, Lcmt2, Asl, Mapda, Tcf20, Slc9a7, Zbtb40, Syt3, Mtg1, Slc13a2, Cdca7, Dbi, 3110009E18Rik, Shoc2, Bbip1, Gfod1, Nfyc, Dipk1a, Tarm1, Cd2bp2, Zfp595, Myo9b, Haus8, Ppp1r10,
Mobp, Psap, Aqp9, Rsbn1, Rabep2, Fhdc1, Ddx20, Ado, Ip6k2, AB010352, Gns, Atp6v1g1, Ndufs3, Kbtbd4, Thsd4, Mpp3, Zc3h8, Tssc4, Tpd52l2, Slc16a7, Fignl1, Dhrs9, Trim2, Calr3, 1700030K09Rik,
Prdx6, Rpl5, Mettl4, Spcs1, Glt8d1, Kif3b, Dynlt1b, Tbc1d10c, Ppp1ca, Neurl3, Eif4e3, Capns1, Miga2, Tal2, Rap2b, Tfec, Smarcad1, Galntl5, Cdk11b, Umad1, Rpa3, Arid4a, Rabgap1l, BC051142, Rock2,
Smug1, Shisa3, Tmem178, Tdp1, Spi1, Efcab11, Cutc, Cox15, Baz1b, Ranbp9, Cdk19, Atp8b4, Snx30, Mmp8, Malsu1, Esrrg, Vps4b, Poc1a, Prdm10, Edrf1, Txndc12, Ppan, Tle4, Slc12a6, Zfp933,
Ywhag, Slc25a51, Eif1ad, Bco1, Banf1, Ranbp2, Zbtb3, H3c13, H2bc18, Fam135a, Nsg2, Cyp4f17, Ndufb3, Man1b1, Hycc2, Dhcr7, Lama3, Ptprc, Pabpc1, Neurog2, Gm6712, Usp14, Osbpl3, Hoxb8, Acss2,
Or51r1, E2f8, Trip4, Prdm12, Phgdh, Vipas39, Csf2rb, Tefm, Erln, Wipi2, Fam76b, Echdc1, Pierce2, Ccpg1, Tsen34, Smim40, Mboat7, Opa1, Rdm1, Rab11b, H4f16, Elk1, Smim11, Zfp318, Necap1,
Ube2f, Psmb6, Npc2, Isca2, Hoxb1, Arl15, Nfam1, Mynn, Morc3, Nhlh2, Micu3, Phf12, Nemf, Tra2a, Scgn, Nr2f2, Map1a, Psme3ip1, Nudt7, Meis2, Dpysl2, Ate1, Ddx39b, Ift38, 1700037C18Rik,
Gm3667, Zfp60, Jhy, Zfp712, Rnase1, Cmklr2, Vstm2l, Dnajc8, Cxxc5, Atp5if1, Srpk2, H1f2, Lats2, Cntn1, Aasdh, Ap1m1, Lrp8, Akap11, Nub1, Or8h8, Zfp27, Tcea1, Ldlrad4, Gas2, Neil1,
Cdh6, Tfb1m, Gse1, Spty2d1, Eci1, E2f2, Dop1b, Ccni, 2010109A12Rik, Mcm3, Gtpbp2, Qtrt2, Ccdc191, Cass4, Psmd4, Eif3d, Tmpo, Actb, Ncor1, Lhpp, Zfp512, Vcp, Pole3, 4933430I17Rik, Taf5,
Mapk1, Hacd2, Timm17a, Nme1, Or4f6, Ccdc42, Acyp2, Azin2, Slc3a2, Ralbp1, Il2ra, Gspt1, Fbxl3, Atp1a3, Arhgap24, Sox1, Tprkb, Nat8f1, Psmg4, Mfap3l, Jmjd1c, Hddc3, Spg7, Bche, Zfp101,
Il23a, Efcab10, Taf4, Rab33b, Exosc4, Atp13a3, Sart3, Plxnd1, Iscu, Uggt1, Map2k6, Ccng2, Tm9sf4, Tcea2, Srsf7, Cfp, Vps11, Mad2l1bp, Marcks, Zc3hc1, Swsap1, N4bp2l2, Rmnd1, Pirb, Dcph1,
Map9, Cox5b, Arhgap9, Il1rn, Smarca2, Casp8ap2, Rad51c, Ptk2, Gga2, Ypel1, Supt4a, Mis18bp1, Anapc15, Scp2, Pcnx4, Cd37, Steep1, Tbl3, Ccdc9, Zfp963, Immt, Rap1gap2, Me2, Acbd6, Kdm5a
